Organism: Homo sapiens
Source: Enrichr library DepMap WG CRISPR Screens Sanger CellLines 2019
Set type: genes whose CRISPR knockout reduces the fitness of a cancer cell line
Resource: https://depmap.org/

Genes (314):
ABHD17A, ACO2, ACTB, ADAR, AHCYL1, ALG10B, AMD1, AP1S2, AP3M2, APRT, AQP7, ARID2, ARL10, ARL11, ATG9A, ATL2, ATP5MGL, ATP5PD, BAK1, BMPR1A, BNIP3, BTF3, C19orf53, C2CD4D, CA5A,
CCAR1, CCDC174, CCNB1, CCNC, CCNYL1, CD3D, CD8B, CDC25A, CDK2, CDK4, CELSR2, CEP192, CFL1, CHCHD3, CIAO2A, CKS2, CNTNAP3B, COQ4, COX6B1, COXFA4, CRIPTO, CTPS1, CTU1, CXCL2, CYCS,
DCTN4, DDA1, DDX17, DDX3X, DDX51, DDX55, DGCR6, DHX33, DIP2B, DNAJA1, DNAJB6, DNAJC9, DPF2, DRD5, DYNLL1, EEF2KMT, EGFR, EIF1AY, EIF2B1, EIF3L, EIF4G1, ELMO2, ELP2, EPCAM, EXOC1,
F8A3, FABP5, FAHD2B, FAM120A2P, FAM25A, FAM86C1P, FAM91A1, FAR2, FIS1, FKBP9, FLCN, FOSL1, FPGS, GFPT1, GKN2, GPI, GTF2IRD2B, GTF3C4, H2AB1, H2AC12, H2AC25, H2BC26, HCN2, HDAC1, HGS,
HIGD2A, HK2, HMGB3, HNRNPA1L2, HNRNPA2B1, HSP90B1, HUS1, HUWE1, HYDIN, HYOU1, IDH3A, IDI1, IGLON5, IL3, ING3, INTS10, IPO7, IREB2, ISY1-RAB43, ITPK1, KAT5, KCNJ9, KCTD9, KIAA1143, KIF20A,
KLF16, KLRC2, KRT86, KRTAP12-4, KRTAP4-7, KRTAP4-8, KRTAP5-8, KRTAP9-6, LAGE3, LAMTOR2, LGALS9, LGALS9C, LGI1, LIMS1, LIMS4, LMO7DN, MAD2L1BP, MAGEA2, MAU2, MBTPS1, MCTS1, MED12, METAP1, MIOS, MIS18BP1,
MIX23, MLST8, MLX, MMS19, MRGBP, MRPL10, MRPL45, MRPL58, MTPAP, MYL12A, MYO1G, NAA25, NACA, NAMPT, NBPF4, NCKAP5L, NDOR1, NDUFA13, NDUFB1, NDUFB7, NELFE, NIPBL, NOC4L, NOLC1, NOP9,
NOTCH2NLA, NPEPPS, NUP35, NUP58, NUTM2F, OGDH, OIP5, ORC5, PA2G4, PAF1, PDSS1, PELO, PFAS, PFDN5, PIK3C3, PIK3R4, PIP5K1A, PNISR, PNMA6A, PPARG, PPAT, PPP1CA, PPP1R14B, PRAC1, PRAMEF1,
PRAMEF22, PRP4K, PTMS, PTPN20, PZP, RAB14, RAB1A, RAB1B, RALBP1, RAP1B, RB1CC1, RBM10, RFC1, RFK, RGPD2, RIC1, RNF4, ROPN1B, RPAIN, RPL26L1, RPN2, RRAGA, RSPH10B2, RSPH9, RTRAF,
SCARF1, SCGB1C1, SDHAF2, SDHB, SDHD, SERBP1, SFTA2, SHC1, SHOC2, SIGLEC11, SKA3, SLC25A38, SLC25A5, SLC2A1, SLC35D2, SLC39A10, SLC3A2, SMARCD1, SMS, SNAP23, SNAPIN, SNRPC, SOD2, SPANXC, SRP14,
SSX5, STARD7, STIP1, STN1, STT3A, SVBP, TADA2B, TAF2, TAF5, TARS2, TAX1BP1, TBL1XR1, TCEAL3, TEKT4, TM2D1, TM2D2, TMEM165, TOMM20, TPI1, TRA2B, TRPM7, TTC19, TUBG2, TVP23C-CDRT4, TYMS,
UBE2N, UBE3D, UFC1, UPK3BL1, UQCC3, UQCR11, UQCRC2, UQCRH, UQCRQ, USP8, UVRAG, VCX2, VHL, VOPP1, VPS29, VPS35, VPS50, WBP1, WDR24, WDR26, WDR46, WDR48, WDR59, WDR7, XAGE3,
YARS2, YIPF3, YPEL5, YWHAE, ZFP36L1, ZFX, ZNF212, ZNF285, ZNF574, ZNF593, ZNF658, ZNF705D, ZNF706, ZNRD2

Gene list: EFO-27
